PMC10103953-media-4.xlsx-up-gene
Homo sapiens, Enrichr library Rummagene signatures

Study: PMC10103953
Set type: gene sets mined from supplementary tables of open-access papers
Resource: https://rummagene.com/

Labelled up (87):
HNRNPC AREG HIVEP2 HSPA5 RBBP6 REL ARL5B HMGCS1 HSP90B1 POLR1H UBB STC1 CTNNAL1 GPBP1 CSRNP1 AGR2 EGR1 RB1CC1 HSPA13 TFPI MAP1LC3B SEC61B PNRC1 HNRNPCL1 LURAP1L
PPP1R10 SERP1 CHIC2 IFRD1 EIF4A2 BBC3 WTAP LMAN1 TAF1D NEDD4L KDM6B MT1X EREG OSTC GADD45A FKBP11 IFT57 CHD2 FOSB OSER1 NPFFR2 DUSP5 RBM39 MANF CDK2AP2
MAP1LC3B2 NFIL3 PPP1R15A SELENOK TNF DDIT3 RAB21 CLK1 NFKBIB DNAJB9 PPIG BAZ1A NFKBIA HNRNPCL2 HBP1 ARID4B HNRNPCL4 HERPUD1 BTG1 MT2A ATF3 SPAG9 CCNL1 HSP90B2P ZNF292
BHLHE40 RSRC2 RNF114 PTHLH UBC ARF4 MGP SLC30A1 CREBRF TBC1D15 ZBTB10 CCDC186
